Organism: Homo sapiens
Source: ChEA3 tissue library, fibroblast
Content: genes co-expressed with the factor in samples of this tissue

Co-expressed genes (300):
AGPS-DT, RP11-1081L13.3, SRD5A3P1, RP11-182I10.1, RP11-775B15.3, RP11-46D6.4, AC093850.1, RP11-1166P10.6, RP11-820I16.2, PEX11A, MTHFD2P6, GAPDHP45, CTD-2278I10.6, TMEM74B, TIPE2, ANGPTL3, SLC22A25, MTCYBP28, PATE1, RP11-399D15.1, WDR88, PTPN7, RP11-876N24.1, CHMP1B2P, CD163,
MAB21L4, RP11-690C23.3, PRSS3P2, RP11-335L23.2, RP11-328C8.2, NEFHP1, DPYSL5, CNN2P8, METTL15P1, CDH18, MZB1, ARHGAP15, TPT1P1, MAGEA11, GVINP2, ABCC8, RAB33B, PDE3B, TDRD5, CFAP61, FAM47E, CCDC63, CENPUP1, EPPIN, IYD,
SLC2A3P2, CTD-2571L23.9, GNAT3, RAP1BP3, CCNB2P1, RP11-368M16.10, LRIT2, CTD-2060F24.1, OR1X5P, DSCR4, TSGA10, NEXMIF, UGT2A1, CLEC19A, MTND2P19, RP11-90K18.1, ADRB3, GLIPR1L2, ZNF285CP, RP11-810K23.10, CT45A2, TRIML1, GCSHP1, RP11-74M13.4, GLYATL3,
RP11-108F13.2, PRSS58, USP17L18, OR4A46P, OR52E6, RP3-492P14.2, TARS2P1, CTD-2343P13.1, SCML4, ANKRD26P2, OR4C9P, OR9A1P, RP13-977E11.1, BECN1P2, C7orf33, CH507-236L23.4, OR10T2, AC006022.4, RP11-983G14.5, OR11H4, RP11-638L3.2, RP11-61D1.3, AC092646.1, MTND2P11, UGT2B25P,
TRIM43CP, ANHX, RP4-555N2.4, CCDC187, RP11-775A1.2, IGHEP1, CSHL1, RNASE9, AP001425.14, IFNWP18, CTD-2564P9.3, RP1-272E8.2, IGHV3-57, OR4C14P, ADH5P4, CRYAA, IGKV1-37, RP11-983G14.2, AC062016.3, OR4A18P, AC016907.2, CLDN25, RP11-127H13.1, OR5L2, OR6C74,
RP11-554D14.1, KRTAP4-6, RP11-589F4.2, CCDC166, GUCA2B, RP11-813N20.2, SYT9, KRTAP12-2, OR13C8, MTCYBP20, VN1R9P, CBLN4, TSPY10, CYP11B2, AGGF1P4, OR7E8P, RP11-266I3.9, IGHV3-42, EIF2AP4, SPATA31D2P, AC079776.6, OR6B2, FAM90A6P, OR4V1P, AC012075.1,
MGAT2P2, MAGEA7P, KRTAP10-5, AC016908.1, AC069513.1, DUX4L20, DUX4L22, DUX4L23, DUX4L24, FAM90A5, FAM90A14, RP11-500M10.1, RAC1P8, PRORY, IGHV1OR15-3, CEACAM18, OR4G1P, HM190170.1, RP5-1121H13.1, SLITRK2, KNOP1P5, RP11-59E19.3, WBP1LP1, OR4A43P, RP11-60C6.3,
RP11-119H12.3, PCNPP4, IL22RA2, EYS, RP11-81M19.1, RP11-646J21.7, DUX4L25, OR7E25P, RP11-91K8.4, MTND4P34, GOLGA8CP, OR2M5, MAGEB16, GTF2IP3, GSTA7P, VN1R96P, OR4D11, SSU72L2, FNDC3CP, OR5M8, OR4K1, RP11-68L18.2, GHC-602D8.2, TNP2, MROH2A,
MTND5P27, AC007115.3, VN1R5, RP11-407P2.1, STATH, OR1G1, CTC-344H19.6, RP11-402P6.15, RP11-321E2.8, CA5B, PON3, TRIM49D2, SIDT1, CTCFL, RP11-314A15.2, THAP12P5, SPPL2C, RP11-536C10.20, SALL4P2, RP11-659P15.2, NKX6-3, RP11-382D8.5, REXO1L12P, NLRP13, PGBP,
ZNF209P, ZNF169, NLRP12, RP11-382F24.1, CLMN, CLDN17, NXNP1, PVALEF, CTD-2557P19.4, MS4A8, RP11-603B13.1, RP11-126O22.4, NIPA2P1, OR4D7P, SCGB1D1, SLC38A8, NMNAT1P2, FGF3, EIF2S3, AC073135.8, CICP6, OR9L1P, EXOGP1, RP11-1360M22.2, UGT2A3,
RP11-810K23.6, GOLGA6B, AC079355.1, OR2M4, NPM1P47, MTCYBP29, SIGLEC28P, RGSL1, BSNDP4, OR52M2P, DUX4L35, ADGRG2, TSPY3, RP11-404F10.6, OR2Y1, RP11-294C11.1, AC103564.6, BMP7, AC111200.7, GGT3P, UGT2B26P, EIF4BP4, CXCR2P1, POFUT3, CICP18,
RP13-266I11.1, ANKRD26P3, RP11-203F10.1, PPP1R26P4, RBM26, TCP10L3, AGGF1P5, TXNP3, PTCD2P2, AC098826.5, ZDHHC8BP, VSTM2B, PRRG4, FAM90A27P, NYAP2, DUX4L16, POM121L8P, SFTPA1, SRSF12, TGM7, FOXD4L4, GPR6, TAS2R62P, TUBA3GP, SLC9B1P2

Transcription factor: TCF24 (transcription factor 24)
